Organism: Homo sapiens
Source: Human Phenotype Ontology gene annotations

Genes with this phenotype in their diseases (1):
- MCPH1 (microcephalin 1): microcephaly 1, primary, autosomal recessive (OMIM:251200)

Phenotype: Increased rate of premature chromosome condensation
An increased rate of premature chromosome condensation.
Identifier: HP:0003451
Parent terms: is a Abnormality of chromosome condensation
